Organism: Homo sapiens
Source: Enrichr library Rummagene transcription factors
Set type: gene sets mined from supplementary tables of open-access papers
Resource: https://rummagene.com/

Genes (50):
BCL2 MMP1 BATF FSCN1 FOXO1 PIK3R3 PIK3R1 HSP90AA1 ZEB1 BCL2L1 TP53 POU2F1 PIM1 HSPA4 CCND1 CDKN1A HIF1A MMP3 MMP9 FAS JUNB FOXO3 HSP90B1 PIK3CA PTGS2
IL6 IL23A RHOU CDC25A MCL1 VIM MUC1 TNFRSF1B ICAM1 FOS HSP90B2P BIRC5 ISYNA1 IL6R HSP90AA4P STAT1 SOX2 LCN2 TGFB1 TIMP1 SAA1 AKT1 SAA2 RORA IL23R

Gene list: PMC9115587-JCB 202106078 TableS3.xlsx-STAT3 Exlude-Gene Name STAT3
Study: PMC9115587
